Factor: STAT5A (signal transducer and activator of transcription 5A) (part 5 of 7)
Species: Homo sapiens
Database: GTRD 20.06
Method: at least one ChIP-seq meta-cluster of the factor in the promoter, -1000 to +100 bp from the transcription start site

Bound genes, continued:
LENG8-AS1 LENG9 LEO1 LEPR LEPROT LEPROTL1 LETM1 LETM2 LETMD1 LETR1 LFNG LGALS1 LGALS12 LGALS2 LGALS3BP LGALS4 LGALS7 LGALS8 LGALS8-AS1 LGALSL LGI4 LGMN LGR4 LGR6 LGSN
LHB LHFPL2 LHFPL3-AS1 LHFPL4 LHFPL5 LHFPL7 LHPP LHX2 LHX3 LHX4 LHX9 LIAS LIF LIFR LIG1 LIG3 LIG4 LILRA1 LILRA2 LILRA4 LILRA6 LILRB1 LILRB3 LILRB4 LILRB5
LIMA1 LIMD1 LIMD2 LIME1 LIMK1 LIMK2 LIMS1 LIMS2 LIN37 LIN52 LIN54 LIN7B LIN7C LIN9 LINC-PINT LINC00051 LINC00052 LINC00102 LINC00106 LINC00200 LINC00207 LINC00208 LINC00229 LINC00240 LINC00243
LINC00251 LINC00254 LINC00261 LINC00269 LINC00272 LINC00293 LINC00303 LINC00304 LINC00336 LINC00339 LINC00343 LINC00385 LINC00391 LINC00393 LINC00415 LINC00467 LINC00471 LINC00477 LINC00487 LINC00504 LINC00515 LINC00528 LINC00538 LINC00543 LINC00558
LINC00560 LINC00563 LINC00592 LINC00607 LINC00620 LINC00629 LINC00635 LINC00641 LINC00652 LINC00656 LINC00662 LINC00664 LINC00665 LINC00667 LINC00676 LINC00680 LINC00691 LINC00847 LINC00853 LINC00856 LINC00861 LINC00862 LINC00877 LINC00880 LINC00881
LINC00885 LINC00886 LINC00892 LINC00910 LINC00917 LINC00926 LINC00927 LINC00928 LINC00929 LINC00933 LINC00939 LINC00951 LINC00957 LINC00958 LINC00960 LINC00964 LINC00968 LINC00971 LINC00972 LINC00996 LINC01003 LINC01010 LINC01011 LINC01012 LINC01013
LINC01016 LINC01029 LINC01043 LINC01047 LINC01087 LINC01089 LINC01091 LINC01093 LINC01102 LINC01104 LINC01115 LINC01121 LINC01126 LINC01132 LINC01134 LINC01143 LINC01144 LINC01152 LINC01159 LINC01163 LINC01180 LINC01198 LINC01206 LINC01210 LINC01215
LINC01227 LINC01235 LINC01250 LINC01252 LINC01255 LINC01257 LINC01258 LINC01259 LINC01260 LINC01270 LINC01275 LINC01285 LINC01287 LINC01293 LINC01300 LINC01305 LINC01331 LINC01336 LINC01337 LINC01339 LINC01342 LINC01348 LINC01353 LINC01354 LINC01356
LINC01359 LINC01366 LINC01381 LINC01409 LINC01411 LINC01426 LINC01431 LINC01433 LINC01446 LINC01465 LINC01480 LINC01482 LINC01485 LINC01487 LINC01503 LINC01504 LINC01508 LINC01511 LINC01514 LINC01516 LINC01520 LINC01531 LINC01547 LINC01549 LINC01550
LINC01555 LINC01558 LINC01563 LINC01564 LINC01565 LINC01569 LINC01572 LINC01581 LINC01583 LINC01584 LINC01587 LINC01607 LINC01613 LINC01619 LINC01623 LINC01629 LINC01634 LINC01635 LINC01641 LINC01644 LINC01654 LINC01676 LINC01679 LINC01686 LINC01687
LINC01697 LINC01708 LINC01709 LINC01711 LINC01730 LINC01742 LINC01744 LINC01753 LINC01758 LINC01775 LINC01778 LINC01791 LINC01800 LINC01805 LINC01816 LINC01823 LINC01825 LINC01827 LINC01833 LINC01844 LINC01849 LINC01856 LINC01858 LINC01859 LINC01864
LINC01871 LINC01872 LINC01885 LINC01886 LINC01890 LINC01895 LINC01905 LINC01910 LINC01922 LINC01923 LINC01929 LINC01931 LINC01962 LINC01968 LINC01970 LINC01972 LINC01980 LINC02009 LINC02018 LINC02026 LINC02033 LINC02035 LINC02042 LINC02043 LINC02052
LINC02057 LINC02067 LINC02068 LINC02071 LINC02072 LINC02076 LINC02090 LINC02093 LINC02096 LINC02111 LINC02115 LINC02118 LINC02123 LINC02128 LINC02131 LINC02135 LINC02139 LINC02150 LINC02153 LINC02166 LINC02168 LINC02171 LINC02174 LINC02181 LINC02201
LINC02202 LINC02205 LINC02210 LINC02212 LINC02223 LINC02226 LINC02236 LINC02241 LINC02245 LINC02263 LINC02265 LINC02266 LINC02271 LINC02273 LINC02274 LINC02279 LINC02288 LINC02299 LINC02316 LINC02321 LINC02324 LINC02325 LINC02347 LINC02352 LINC02358
LINC02361 LINC02363 LINC02366 LINC02389 LINC02391 LINC02404 LINC02408 LINC02418 LINC02423 LINC02432 LINC02436 LINC02440 LINC02453 LINC02458 LINC02461 LINC02482 LINC02487 LINC02498 LINC02514 LINC02521 LINC02529 LINC02532 LINC02541 LINC02569 LINC02571
LINC02577 LINC02593 LINC02596 LINC02607 LINC02608 LINC02610 LINC02611 LINC02613 LINC02615 LINC02622 LINC02624 LINC02641 LINC02642 LINC02643 LINC02702 LINC02706 LINC02709 LINC02722 LINC02723 LINC02724 LINC02731 LINC02733 LINC02734 LINC02739 LINC02743
LINC02746 LINC02751 LINC02755 LINC02762 LINC02763 LINC02766 LINC02772 LINC02777 LINC02800 LINC02824 LINC02831 LINC02839 LINC02840 LINC02846 LINC02851 LINC02860 LINC02863 LINC02870 LINC02875 LINC02884 LINC02889 LINC02898 LINC02901 LINC02909 LINC02914
LINC02945 LINC02954 LINC02955 LINC02961 LINC02980 LINC02981 LINC02983 LINC02985 LINC02987 LINC02990 LINC02995 LINC03002 LINC03007 LINC03009 LINC03011 LINC03014 LINC03015 LINC03016 LINC03017 LINC03018 LINC03021 LINC03022 LINC03023 LINC03033 LINC03034
LINC03042 LINC03046 LINC03053 LINC03057 LINC03062 LINC03063 LINC03065 LINC03100 LINC03122 LINC03133 LINC03143 LINC03146 LINC03227 LINGO1 LINS1 LIPA LIPE LIPM LIPN LIPT1 LIPT2 LIPT2-AS1 LITAF LITAFD LITATS1
LIX1L-AS1 LL22NC01-81G9.3 LLGL2 LMAN1 LMAN2 LMAN2L LMBR1 LMBR1L LMBRD1 LMBRD2 LMF1 LMF2 LMLN LMNA LMNB1 LMNB1-DT LMNB2 LMNTD1 LMNTD2 LMNTD2-AS1 LMO1 LMO2 LMO3 LMO4 LMO7
LMO7-AS1 LMOD3 LMTK2 LMTK3 LMX1A LMX1B-DT LNC-LBCS LNCATV LNCMB1 LNCOC1 LNCTAM34A LNP1 LNPEP LNPK LNX2 LOC100128059 LOC100128362 LOC100128833 LOC100128993 LOC100129276 LOC100129923 LOC100130357 LOC100130602 LOC100130612 LOC100130748
LOC100130861 LOC100131041 LOC100131496 LOC100131736 LOC100132078 LOC100286997 LOC100287148 LOC100287430 LOC100288001 LOC100288123 LOC100288484 LOC100288637 LOC100288763 LOC100289230 LOC100289479 LOC100310782 LOC100419092 LOC100419293 LOC100419318 LOC100419562 LOC100419716 LOC100419861 LOC100419932 LOC100420011 LOC100420052
LOC100420053 LOC100420119 LOC100420205 LOC100420746 LOC100421028 LOC100421202 LOC100421386 LOC100421465 LOC100421527 LOC100421658 LOC100422204 LOC100422263 LOC100422300 LOC100422319 LOC100422399 LOC100505774 LOC100505942 LOC100506235 LOC100506274 LOC100507053 LOC100507250 LOC100507562 LOC100533727 LOC100533728 LOC100652758
LOC100652960 LOC100996437 LOC100996660 LOC101060199 LOC101926907 LOC101926956 LOC101927018 LOC101927143 LOC101927159 LOC101927269 LOC101927358 LOC101927413 LOC101927513 LOC101927572 LOC101927588 LOC101927609 LOC101927687 LOC101927702 LOC101927708 LOC101927769 LOC101927793 LOC101927839 LOC101927847 LOC101928008 LOC101928009
LOC101928053 LOC101928295 LOC101928389 LOC101928450 LOC101928557 LOC101928628 LOC101928796 LOC101928850 LOC101928893 LOC101928924 LOC101929269 LOC101929270 LOC101929297 LOC101929305 LOC101929408 LOC101929488 LOC101929566 LOC101929609 LOC101929657 LOC101929662 LOC101929718 LOC102467226 LOC102546299 LOC102723305 LOC102723324
LOC102723566 LOC102723670 LOC102723701 LOC102723834 LOC102723971 LOC102724087 LOC102724452 LOC102724511 LOC105274304 LOC105369147 LOC105369167 LOC105369187 LOC105369728 LOC105369736 LOC105369908 LOC105370103 LOC105370489 LOC105370532 LOC105370600 LOC105370764 LOC105370777 LOC105370792 LOC105371062 LOC105371083 LOC105371090
LOC105371240 LOC105371279 LOC105371401 LOC105371734 LOC105371773 LOC105371789 LOC105371856 LOC105371899 LOC105372058 LOC105372165 LOC105372266 LOC105372295 LOC105372348 LOC105372430 LOC105372435 LOC105372441 LOC105372480 LOC105372738 LOC105372990 LOC105373223 LOC105373411 LOC105373418 LOC105373496 LOC105373888 LOC105374088
LOC105374171 LOC105374409 LOC105374461 LOC105374524 LOC105374593 LOC105374901 LOC105374971 LOC105375344 LOC105375614 LOC105375623 LOC105375743 LOC105375759 LOC105375844 LOC105375851 LOC105375875 LOC105375878 LOC105375903 LOC105375924 LOC105376060 LOC105376314 LOC105376412 LOC105376429 LOC105376805 LOC105377253 LOC105378289
LOC105379051 LOC105379178 LOC105379230 LOC105379327 LOC107984010 LOC107984643 LOC107984948 LOC107985020 LOC107985222 LOC107985380 LOC107985532 LOC107985535 LOC107985643 LOC107986277 LOC107986448 LOC107986453 LOC112267969 LOC112268198 LOC122526780 LOC124900179 LOC124900180 LOC124900183 LOC124900192 LOC124900193 LOC124900201
LOC124900202 LOC124900208 LOC124900210 LOC124900228 LOC124900229 LOC124900246 LOC124900256 LOC124900257 LOC124900262 LOC124900264 LOC124900268 LOC124900270 LOC124900275 LOC124900300 LOC124900306 LOC124900311 LOC124900314 LOC124900316 LOC124900322 LOC124900323 LOC124900324 LOC124900339 LOC124900348 LOC124900367 LOC124900372
LOC124900375 LOC124900402 LOC124900406 LOC124900414 LOC124900427 LOC124900430 LOC124900433 LOC124900437 LOC124900438 LOC124900470 LOC124900500 LOC124900522 LOC124900530 LOC124900557 LOC124900558 LOC124900560 LOC124900824 LOC124901020 LOC124901355 LOC124901405 LOC124901449 LOC124901509 LOC124901582 LOC124902013 LOC124902062
LOC124902096 LOC124902105 LOC124902108 LOC124902280 LOC124902453 LOC124902542 LOC124902629 LOC124902694 LOC124902723 LOC124902727 LOC124902769 LOC124902860 LOC124902923 LOC124902940 LOC124903031 LOC124903256 LOC124903372 LOC124903398 LOC124903417 LOC124903595 LOC124903619 LOC124903667 LOC124903809 LOC124903852 LOC124903883
LOC124903956 LOC124904039 LOC124904048 LOC124904154 LOC124904478 LOC124904522 LOC124904585 LOC124904631 LOC124904642 LOC124904695 LOC124904795 LOC124904890 LOC124904917 LOC124904965 LOC124904983 LOC124905065 LOC124905119 LOC124905170 LOC124906135 LOC124906140 LOC124906196 LOC124906209 LOC124906348 LOC124906380 LOC124906381
LOC124906712 LOC124906892 LOC124907725 LOC124909376 LOC124909446 LOC127814295 LOC286177 LOC339685 LOC359819 LOC375196 LOC388282 LOC389602 LOC402229 LOC442497 LOC613206 LOC643381 LOC644456 LOC645482 LOC730098 LOC730668 LOC732229 LOC93429 LOH12CR2 LONP1 LONP2
LONRF1 LONRF3 LOX LOXL1-AS1 LOXL2 LOXL3 LPAR2 LPAR3 LPAR5 LPCAT1 LPCAT2 LPCAT3 LPCAT4 LPGAT1 LPGAT1-AS1 LPIN2 LPL LPO LPP LPP-AS2 LPXN LRATD1 LRATD2 LRBA LRBA-AS1
LRCH3 LRCH4 LRFN2 LRFN3 LRFN4 LRG1 LRGUK LRIF1 LRIG1 LRIG2 LRIG2-DT LRIG3 LRMDA LRP1 LRP10 LRP11-AS1 LRP12 LRP1B LRP2BP LRP3 LRP4-AS1 LRP5 LRP6 LRP8 LRPAP1
LRPPRC LRR1 LRRC1 LRRC14 LRRC17 LRRC2 LRRC20 LRRC23 LRRC25 LRRC27 LRRC28 LRRC30 LRRC32 LRRC34 LRRC36 LRRC37A LRRC37A11P LRRC37A15P LRRC37A3 LRRC37A5P LRRC37A6P LRRC37B LRRC3B LRRC40 LRRC41
LRRC42 LRRC43 LRRC45 LRRC46 LRRC47 LRRC49 LRRC51 LRRC52-AS1 LRRC53 LRRC56 LRRC57 LRRC59 LRRC61 LRRC63 LRRC7 LRRC71 LRRC73 LRRC74A LRRC74B LRRC77P LRRC78P LRRC8B LRRC8C LRRC8C-DT LRRC8D
LRRC8E LRRCC1 LRRD1 LRRFIP1 LRRFIP2 LRRIQ3 LRRK1 LRRN1 LRSAM1 LRTM1 LRWD1 LSG1 LSM10 LSM11 LSM12 LSM14A LSM2 LSM2P1 LSM3 LSM4 LSM5 LSM6 LSM7 LSM8 LSP1
LSR LSS LST1 LTA LTA4H LTAP1 LTB LTB4R LTB4R2 LTBP1 LTBP2 LTBP3 LTBP4 LTC4S LTF LTK LTN1 LTO1 LTV1 LUC7L2 LUC7L3 LUCAT1 LUM LURAP1L LUZP1
LUZP2 LXN LY6D LY6E LY6G5C LY6H LY6K LY6S-AS1 LY75 LY75-CD302 LY9 LY96 LYAR LYL1 LYN LYNX1 LYPD6B LYPLA1 LYPLA2 LYPLAL1 LYRM2 LYRM4 LYRM7 LYSMD1 LYSMD4
LYST LYVE1 LYZ LYZL1 LYZL6 LZIC LZTFL1 LZTR1 LZTS1 LZTS2 M1AP M6PR MAB21L1 MAB21L3 MACC1 MACF1 MACIR MACO1 MACROD1 MACROD2-IT1 MACROH2A1 MAD1L1 MAD2L1 MAD2L1BP MAD2L2
MADCAM1 MADD MAEA MAF MAF1 MAFF MAFG MAFK MAG MAGEB2 MAGEC3 MAGED1 MAGED2 MAGEF1 MAGI1 MAGI2 MAGI3 MAGIX MAGOH MAGOHB MAHAC MAIP1 MAJIN MAK MAK16
MALAT1 MALRD1-AS1 MALSU1 MALT1 MAMDC2-AS1 MAMDC4 MAML1 MAML2 MAML3 MAN1A1 MAN1A2 MAN1B1 MAN1B1-DT MAN2A1 MAN2A2 MAN2B1 MAN2B2 MAN2C1 MANBA MANBAL MANEA-DT MANEAL MANF MANSC1 MAP1A
MAP1LC3B MAP1LC3B2 MAP1S MAP2 MAP2K1 MAP2K2 MAP2K3 MAP2K5 MAP2K5-DT MAP2K6 MAP2K7 MAP3K1 MAP3K10 MAP3K11 MAP3K12 MAP3K13 MAP3K14 MAP3K15 MAP3K19 MAP3K2 MAP3K2-DT MAP3K20 MAP3K21 MAP3K4 MAP3K5
MAP3K6 MAP3K7 MAP3K7CL MAP3K8 MAP3K9 MAP3K9-DT MAP4 MAP4K1 MAP4K1-AS1 MAP4K2 MAP4K3 MAP4K3-DT MAP4K4 MAP4K5 MAP6 MAP6D1 MAP7 MAP7D1 MAP7D2 MAP7D3 MAPDA MAPK1 MAPK10 MAPK11 MAPK12
MAPK13 MAPK14 MAPK1IP1L MAPK3 MAPK6 MAPK6-DT MAPK7 MAPK8 MAPK8IP3 MAPK8IP3-AS1 MAPK9 MAPK9-DT MAPKAP1 MAPKAPK2 MAPKAPK3 MAPKAPK5 MAPKAPK5-AS1 MAPKBP1 MAPRE1 MAPRE2 MAPRE3 MAPRE3-AS1 MAPT-IT1 MARCHF1 MARCHF10
MARCHF10-AS1 MARCHF2 MARCHF3 MARCHF5 MARCHF6 MARCHF7 MARCHF8 MARCKSL1 MARF1 MARK2 MARK2P14 MARK3 MARK4 MARS1 MARS2 MARVELD1 MASCRNA MASP1 MASP2 MAST1 MAST2 MAST3 MAST4 MASTL MAT2A
MAT2B MATCAP1 MATCAP2 MATK MATN1 MATN1-AS1 MATN2 MATN4 MATR3 MAU2 MAX MAZ MB MB21D2 MBD1 MBD2 MBD3 MBD3L1 MBD4 MBD5 MBD6 MBIP MBL2 MBLAC2 MBNL1
MBNL2 MBNL3 MBOAT1 MBOAT2 MBOAT7 MBP MBTD1 MBTPS1 MBTPS2 MC5R MCAM MCAT MCC MCCC1 MCCC2 MCEE MCEMP1 MCF2 MCF2L MCF2L2 MCF2L2P1 MCFD2 MCHR2-AS1 MCL1 MCM10
MCM2 MCM3 MCM3AP MCM3AP-AS1 MCM4 MCM5 MCM6 MCM7 MCM8 MCM8-AS1 MCM9 MCMBP MCMDC2 MCOLN1 MCOLN2 MCPH1 MCPH1-DT MCRIP1 MCRIP2 MCRS1 MCTP1 MCTP2 MCTS1 MCUB MCUR1
MDC1 MDC1-AS1 MDFI MDFIC MDGA1 MDH1 MDH1B MDH2 MDK MDM2 MDM4 MDN1 MDP1 ME1 ME2 MEA1 MEAF6 MEAK7 MECOM MECR MED10 MED11 MED12L MED13 MED15
MED16 MED17 MED18 MED19 MED20 MED21 MED22 MED23 MED24 MED25 MED26 MED27 MED28 MED28-DT MED29 MED30 MED31 MED4 MED6 MED7 MED8 MED9 MEF2A MEF2C MEF2C-AS1
MEF2C-AS2 MEF2D MEG3 MEGF10 MEGF11 MEGF6 MEGF8 MEI1 MEIG1 MEIKIN MEIOB MEIOC MEIS1 MEIS1-AS2 MEIS2 MEIS3 MELK MELTF MELTF-AS1 MEMO1 MEMO1P4 MEN1 MEOX1 MEPCE MESD
MESDP1 MEST METAP1 METAP1D METAP2 Metazoa_SRP METRNL METTL1 METTL13 METTL14 METTL14-DT METTL15 METTL16 METTL17 METTL18 METTL21A METTL22 METTL23 METTL25 METTL25B METTL26 METTL27 METTL2A METTL2B METTL3
METTL4 METTL5 METTL6 METTL8 METTL9 MEX3A MEX3B MEX3C MEX3D MFAP1 MFAP3 MFAP4 MFF MFF-DT MFGE8 MFHAS1 MFN1 MFN2 MFNG MFRP MFSD1 MFSD11 MFSD12 MFSD2A MFSD2B
MFSD6 MFSD8 MGA MGAT1 MGAT2 MGAT3 MGAT3-AS1 MGAT4A MGAT4B MGAT5 MGAT5B MGC16275 MGLL MGME1 MGMT MGP MGRN1 MGST3 MHENCR MIA MIA2 MIA2-AS1 MIA3 MIB1 MIB2
MICA MICA-AS1 MICAL1 MICAL2 MICAL3 MICALL1 MICALL2 MICB MICOS13 MICU1 MICU2 MICU3 MID1IP1 MIDEAS MIDEAS-AS1 MIDN MIEF1 MIEF2 MIER1 MIER3 MIF MIF4GD MIF4GD-DT MIGA1 MIGA2
MIIP MILIP MIMS1 MINCR MINDY1 MINDY2 MINDY2-DT MINDY3 MINDY4B MINK1 MINPP1 MIOS MIOX MIP MIPEP MIPEPP3 MIR100HG MIR103A2 MIR103B2 MIR1205 MIR1207 MIR1224 MIR1226 MIR1227 MIR1229
MIR1238 MIR1253 MIR125B1 MIR126 MIR1265 MIR1276 MIR128-1 MIR128-2 MIR1284 MIR1289-2 MIR129-2 MIR1290 MIR1291 MIR1302-3 MIR1302-4 MIR130AHG MIR132 MIR1322 MIR1323 MIR138-2 MIR142HG MIR146B MIR150 MIR152 MIR153-1
MIR1538 MIR154 MIR155HG MIR1587 MIR17HG MIR181A2 MIR181D MIR191 MIR193A MIR193BHG MIR194-2HG MIR1976 MIR199A1 MIR202HG MIR206 MIR208A MIR210 MIR210HG MIR2113HG MIR212 MIR223HG MIR2276 MIR22HG MIR23A MIR26A2
MIR26B MIR27A MIR298 MIR301A MIR301B MIR3074 MIR30A MIR30E MIR3124 MIR3131 MIR3136 MIR3137 MIR3138 MIR3142HG MIR3143 MIR3150A MIR3150BHG MIR3152 MIR3153 MIR3155A MIR3159 MIR3163 MIR3170 MIR3173 MIR3177
MIR3178 MIR3180-5 MIR3181 MIR3185 MIR3187 MIR3188 MIR3189 MIR3190 MIR3193 MIR3194 MIR3197 MIR3198-1 MIR3199-2 MIR3202-2 MIR320A MIR326 MIR345 MIR34AHG MIR3613 MIR3617 MIR3619 MIR3621 MIR3659 MIR365BHG MIR3662
MIR3664 MIR3667HG MIR3678 MIR3680-1 MIR3680-2 MIR3681HG MIR3683 MIR369 MIR378A MIR378D2HG MIR378G MIR379 MIR383 MIR3907 MIR3912 MIR3913-1 MIR3920 MIR3922 MIR3925 MIR3926-2 MIR3928 MIR3936HG MIR3945HG MIR409 MIR410
MIR412 MIR425 MIR4252 MIR4253 MIR4257 MIR4258 MIR4266 MIR4276 MIR4287 MIR4294 MIR4300 MIR4300HG MIR4301 MIR4309 MIR431 MIR4326 MIR433 MIR4422HG MIR4424 MIR4425 MIR4432HG MIR4434 MIR4435-2HG MIR4437 MIR4439
MIR4441 MIR4444-2 MIR4453HG MIR4458HG MIR4470 MIR4473 MIR4474 MIR4475 MIR4479 MIR4482 MIR4484 MIR4487 MIR4490 MIR4491 MIR4492 MIR4493 MIR4505 MIR4507 MIR4512 MIR4515 MIR4519 MIR4522 MIR4530 MIR4531 MIR4536-1
MIR4537 MIR4538 MIR4635 MIR4637 MIR4638 MIR4642 MIR4645 MIR4654 MIR4655 MIR4659A MIR4660 MIR4664 MIR4665 MIR4668 MIR4672 MIR4674 MIR4679-2 MIR4690 MIR4696 MIR4699 MIR4706 MIR4710 MIR4726 MIR4727 MIR4729
MIR4730 MIR4734 MIR4736 MIR4739 MIR4749 MIR4754 MIR4756 MIR4757 MIR4766 MIR4790 MIR4802 MIR4999 MIR499A MIR499B MIR5087 MIR5091 MIR5093 MIR5100 MIR516A1 MIR516A2 MIR516B2 MIR5188 MIR5194 MIR523 MIR526B
MIR539 MIR544A MIR544B MIR548A1 MIR548AL MIR548AT MIR548D2 MIR548H2 MIR548H3 MIR548Y MIR549A MIR550B2 MIR551A MIR553 MIR556 MIR5583-1 MIR5681A MIR5684 MIR5689HG MIR5690 MIR5691 MIR5695 MIR5696 MIR5705 MIR5706
MIR5708 MIR5787 MIR589 MIR596 MIR601 MIR602 MIR607 MIR6080 MIR6083 MIR6089 MIR613 MIR616 MIR618 MIR619 MIR626 MIR635 MIR638 MIR641 MIR647 MIR656 MIR659 MIR662 MIR670 MIR6728 MIR6729
MIR6737 MIR6740 MIR6752 MIR6754 MIR6769B MIR6775 MIR6781 MIR6784 MIR6786 MIR6790 MIR6792 MIR6794 MIR6797 MIR6802 MIR6804 MIR6807 MIR6813 MIR6814 MIR6816 MIR6819 MIR6825 MIR6830 MIR6842 MIR6851 MIR6853
MIR6855 MIR6871 MIR6877 MIR6888 MIR6889 MIR7-2 MIR7-3 MIR7-3HG MIR7111 MIR7150 MIR7152 MIR7155 MIR7158 MIR7159 MIR759 MIR760 MIR762HG MIR767 MIR770 MIR7845 MIR7849 MIR7850 MIR7852 MIR7974 MIR802
MIR8052 MIR8057 MIR8061 MIR8073 MIR8074 MIR8077 MIR8081 MIR885 MIR889 MIR892B MIR9-1HG MIR9-3HG MIR933 MIR9500 MIR99AHG MIRLET7A1 MIRLET7A1HG MIRLET7F1 MIRLET7I MIRLET7IHG MIS12 MIS18A MIS18BP1 MISFA MISO1
MISP MISP3 MITD1 MITF MIX23 MIXL1 MKI67 MKKS MKLN1 MKLN1-AS MKNK1 MKNK2 MKRN1 MKRN2 MKRN3 MKS1 MLC1 MLEC MLF2 MLH1 MLH3 MLKL MLLT1 MLLT10 MLLT3
MLLT6 MLPH MLST8 MLX MLXIP MLXIPL MLYCD MMAB MMACHC MMD MME MMP11 MMP14 MMP15 MMP16 MMP19 MMP24OS MMP25 MMRN2 MMS19 MMS22L MMUT MN1 MNAT1 MND1
MNDA MNMIP1 MNS1 MNT MNX1 MOAP1 MOB1A MOB2 MOB3A MOB3C MOB4 MOCS2 MOCS2-DT MOCS3 MOGAT2 MOGAT3 MOGS MOK MON1A MON1B MON2 MORC2 MORC3 MORF4L1 MORF4L2
MORN1 MORN2 MORN3 MORN5 MOSPD1 MOSPD3 MOV10 MOXD2P MPC1 MPC2 MPDU1 MPDU1-AS1 MPEG1 MPG MPHOSPH10 MPHOSPH6 MPHOSPH8 MPHOSPH9 MPI MPLKIP MPND MPO MPP1 MPP2 MPP7
MPPE1 MPPED1 MPRIP MPST MPV17 MPV17L2 MPZ MPZL1 MPZL3 MR1 MRAS MRC2 MRE11 MREG MRFAP1 MRFAP1L1 MRFAP1L2 MRGBP MRGPRG-AS1 MRGPRX2 MRI1 MRM3 MRNIP MRNIP-DT MROH1
MROH2A MROH2B MROH5 MROH6 MROH7 MROH7-TTC4 MROH8 MROH9 MRPL1 MRPL10 MRPL11 MRPL12 MRPL13 MRPL14 MRPL15 MRPL16 MRPL17 MRPL18 MRPL19 MRPL2 MRPL20 MRPL20-AS1 MRPL21 MRPL24 MRPL27
MRPL28 MRPL3 MRPL30 MRPL32 MRPL33 MRPL34 MRPL35P4 MRPL36 MRPL37 MRPL38 MRPL39 MRPL4 MRPL40 MRPL42 MRPL44 MRPL45 MRPL46 MRPL47 MRPL48 MRPL49 MRPL49P2 MRPL50 MRPL51 MRPL53 MRPL54
MRPL55 MRPL57 MRPL58 MRPL9 MRPS10 MRPS10P2 MRPS11 MRPS12 MRPS14 MRPS15 MRPS16 MRPS16P3 MRPS17 MRPS18A MRPS18B MRPS18C MRPS2 MRPS21 MRPS23 MRPS24 MRPS25 MRPS26 MRPS27 MRPS28 MRPS31
MRPS31P1 MRPS31P5 MRPS33 MRPS34 MRPS35 MRPS5 MRPS7 MRRF MRS2 MRTFA MRTFB MRTO4 MS4A1 MS4A14 MS4A15 MS4A18 MS4A3 MS4A4A MS4A6A MS4A6E MS4A7 MSANTD1 MSANTD3 MSANTD4 MSC
MSC-AS1 MSH2 MSH3 MSH4 MSH5 MSH5-SAPCD1 MSH6 MSI2 MSL1 MSL2 MSL3 MSL3P1 MSMO1 MSMP MSR1 MSRA MSRB1 MSRB2 MST1 MSX2 MT-ATP6 MT-ATP8 MT-CO1 MT-CO3 MT-CYB
MT-ND1 MT-ND4 MT-ND5 MT-ND6 MT-RNR1 MT-TA MT-TC MT-TE MT-TF MT-TH MT-TK MT-TL1 MT-TL2 MT-TN MT-TP MT-TQ MT-TS1 MT-TS2 MT-TT MT-TW MT-TY MT1A MT1H MT1IP MT1M
MT1X MT2A MTA1 MTA2 MTA3 MTAP MTARC1 MTARC2 MTATP6P18 MTBP MTCH1 MTCH2 MTCH2P1 MTCL1 MTCL2 MTCL3 MTCO1P21 MTCO1P30 MTCO2P11 MTCO2P30 MTCO2P4 MTCO2P8 MTCO3P12 MTCO3P23 MTCO3P47
MTCYBP37 MTCYBP40 MTDH MTDHP4 MTERF1 MTERF3 MTERF4 MTF1 MTF2 MTFMT MTFP1 MTFR1 MTFR1L MTFR2 MTG1 MTG2 MTHFD1 MTHFD1L MTHFD2 MTHFD2L MTHFR MTHFS MTIF2 MTIF3 MTLN
MTM1 MTMR10 MTMR11 MTMR12 MTMR14 MTMR2 MTMR3 MTMR4 MTMR7 MTMR9 MTMR9LP MTNAP1 MTND1P11 MTND1P15 MTND1P19 MTND1P22 MTND1P24 MTND1P25 MTND2P16 MTND2P17 MTND2P27 MTND2P40 MTND3P12 MTND3P19 MTND3P2
MTND4LP2 MTND4LP26 MTND4LP5 MTND5P10 MTND5P11 MTND5P14 MTND5P27 MTND5P3 MTND6P3 MTND6P4 MTO1 MTOR MTPAP MTPN MTR MTRES1 MTRES1P1 MTREX MTRF1 MTRF1L MTRFR MTRNR2L2 MTRR MTSS1 MTSS2
MTTP MTURN MTUS1 MTX1 MTX2 MUC1 MUC12 MUC12-AS1 MUC19 MUC20 MUC5B MUC6 MUCL1 MUL1 MUS81 MUTYH MVB12A MVB12B MVD MVK MX1 MX2 MXD1 MXD3 MXI1
MXRA7 MXRA8 MYADM MYADML2 MYB MYBBP1A MYBL1 MYBPC1 MYBPC2 MYBPH MYBPHL MYC MYCBP2 MYCBPAP MYCL MYCNUT MYD88 MYEOV MYF5 MYG1 MYH10 MYH11 MYH13 MYH14 MYH16
MYH7B MYH9 MYL11 MYL12-AS1 MYL12A MYL12B MYL3 MYL4 MYL5 MYL6 MYL6B MYL6B-AS1 MYL7 MYLIP MYLK MYLK3 MYNN MYO10 MYO15B MYO18A MYO19 MYO1A MYO1B MYO1B-AS1 MYO1C
MYO1D MYO1E MYO1F MYO1G MYO1H MYO3B MYO3B-AS1 MYO5A MYO5B MYO5C MYO6 MYO7B MYO9A MYO9B MYOCOS MYOF MYOM1 MYOM2 MYORG MYPOP MYRF-AS1 MZF1 MZT2A MZT2B N4BP1
N4BP2 N4BP2L1 N4BP2L2 N4BP3 NAA15 NAA16 NAA20 NAA25 NAA30 NAA35 NAA38 NAA40 NAA50 NAA60 NAA80 NAAA NAALADL1 NAALADL2 NAB1 NABP1 NABP2 NACA NACA4P NACAP2 NACAP8
NACC1 NACC2 NADK NADK2 NADSYN1 NAE1 NAF1 NAGA NAGK NAGLU NAGPA NAGPA-AS1 NAGS NAIF1 NALCN NALF2 NALT1 NAMPT NAMPT-AS1 NANOGNBP2 NANOS1 NANOS2 NANP NANS NAP1L1
NAP1L2 NAP1L4 NAP1L4P3 NAP1L5 NAP1L5P1 NAPA NAPEPLD NAPG NAPRT NAPSA NAPSB NARF NARF-AS2 NARS1 NARS1P2 NARS2 NASP NAT1 NAT10 NAT14 NAT9 NAV2 NAV3 NAXD NAXD-AS1
NAXE NBAS NBEA NBEAL1 NBN NBPF1 NBPF11 NBPF25P NBR1 NBR2 NCAM1 NCAM1-AS2 NCAM2 NCAN NCAPD2 NCAPD3 NCAPG NCAPG2 NCAPH NCAPH2 NCBP1 NCBP2 NCBP2AS2 NCBP2L NCBP3
NCDN NCEH1 NCF2 NCF4 NCF4-AS1 NCK1 NCK1-DT NCK2 NCKAP1 NCKAP1L NCKAP5 NCKAP5-AS2 NCKAP5L NCKIPSD NCLN NCMAP NCOA2 NCOA3 NCOA4 NCOA5 NCOA6 NCOA7 NCOR1 NCOR2 NCR1
NCR2 NCR3 NCS1 NCSTN NDC1 NDE1 NDEL1 NDFIP2 NDFIP2-AS1 NDOR1 NDRG1 NDRG2 NDRG3 NDRG4 NDST1 NDST2 NDST3 NDUFA11 NDUFA12 NDUFA13 NDUFA2 NDUFA3 NDUFA3P2 NDUFA5 NDUFA6
NDUFA6-DT NDUFA7 NDUFA8 NDUFAB1 NDUFAF1 NDUFAF2 NDUFAF3 NDUFAF4 NDUFAF5 NDUFAF6 NDUFAF7 NDUFB1 NDUFB10 NDUFB2 NDUFB3 NDUFB4 NDUFB5 NDUFB6 NDUFB7 NDUFB8 NDUFB9 NDUFC1 NDUFC2 NDUFC2-KCTD14 NDUFS1
NDUFS2 NDUFS3 NDUFS4 NDUFS5 NDUFS6 NDUFS7 NDUFS8 NDUFV1 NDUFV1-DT NDUFV2 NDUFV2-AS1 NDUFV3 NEAT1 NEB NEBL NECAB2 NECAB3 NECAP1 NECAP1P2 NECAP2 NECTIN1 NECTIN2 NECTIN3 NEDD4 NEDD4L
NEDD8 NEDD8-MDP1 NEDD9 NEFH NEFM NEGR1 NEIL1 NEIL2 NEIL3 NEK1 NEK2 NEK2-DT NEK3 NEK4 NEK5 NEK6 NEK7 NEK8 NEK9 NELFA NELFB NELFCD NELFE NELL1 NEMF
NEMP1 NEMP2 NEMP2-DT NEO1 NEPRO-AS1 NES NETO2 NEU1 NEU2 NEU3 NEURL2 NEURL4 NEUROD2 NEUROG2-AS1 NEUROG3 NEXN NF1 NF2 NFASC NFAT5 NFATC1 NFATC2 NFATC2IP NFATC3 NFE2
NFE2L1 NFE2L1-DT NFE2L2 NFE2L3 NFIA NFIB NFIC NFIL3 NFIX NFKB1 NFKB2 NFKBIA NFKBIB NFKBID NFKBIE NFKBIL1 NFKBIZ NFRKB NFS1 NFU1 NFX1 NFXL1 NFYA NFYB NFYC
NGB NGDN NGF NGFR NGLY1 NGRN NHEJ1 NHERF1 NHLRC1 NHLRC2 NHLRC3 NHLRC4 NHP2 NHSL1 NIBAN1 NIBAN2 NIBAN3 NICN1 NID1 NID2 NIF3L1 NIFK NIFK-AS1 NIN NINJ1
NINJ2 NINJ2-AS1 NINL NIP7 NIPA2 NIPAL1 NIPAL2 NIPAL3 NIPBL NIPSNAP1 NIPSNAP2 NIPSNAP3A NISCH NIT1 NKAIN1 NKAIN4 NKAP NKAPD1 NKAPL NKAPP1 NKD1 NKG7 NKILA NKIRAS1 NKIRAS2
NKPD1 NKRF NKTR NKX3-2 NKX6-3 NLE1 NLGN2 NLGN4Y NLK NLRC3 NLRC5 NLRP1 NLRP12 NLRP2 NLRP3 NLRP4 NLRP5 NLRP6 NLRX1 NMD3 NME1 NME1-NME2 NME2 NME3 NME4
NME6 NME7 NME8 NMNAT1 NMNAT2 NMNAT3 NMRAL1 NMRK1 NMRK2 NMT1 NMT2 NMUR1 NNAT NNMT NNT NOA1 NOB1 NOC2L NOC3L NOC4L NOCT NOD2 NOL10 NOL11 NOL12
NOL3 NOL4 NOL4L NOL7 NOL8 NOL9 NOLC1 NOM1 NONO NOP10 NOP14 NOP16 NOP2 NOP53 NOP56 NOP58 NOP9 NORAD NOS2 NOS3 NOSIP NOSTRIN NOTCH1 NOTCH4 NOTUM
NOX5 NOXA1 NOXO1 NPAS1 NPAS2 NPAT NPBWR1 NPBWR2 NPC1 NPC2 NPDC1 NPEPPS NPFF NPHP1 NPHP3 NPHP3-ACAD11 NPHP4 NPHS1 NPIPB2 NPL NPLOC4 NPM1 NPM1P52 NPM2 NPM3
NPR1 NPR3 NPRL2 NPRL3 NPTN NPTX2 NPW NPY5R NQO1 NQO1-AS1 NQO1-DT NQO2 NQO2-AS1 NR1D2 NR1H2 NR1H3 NR1H4 NR1I2 NR2C1 NR2C2 NR2C2AP NR2E3 NR2F1 NR2F1-AS1 NR2F2-AS1
NR2F6 NR3C1 NR3C2 NR4A1 NR4A2 NR4A3 NR6A1 NRAP NRAS NRAV NRBF2 NRBP1 NRBP2 NRCAM NRDC NRDE2 NREP NREP-AS1 NRF1 NRG1 NRG1-IT1 NRG4 NRIP1 NRIP2 NRIP3
NRIP3-DT NRL NRM NRN1 NRP2 NRROS NRSN2 NRSN2-AS1 NRXN1 NRXN2 NSA2 NSD1 NSD2 NSD3 NSDHL NSFL1C NSG2 NSL1 NSMAF NSMCE1 NSMCE1-DT NSMCE2 NSMCE3 NSMCE4A NSMF
NSRP1 NSUN2 NSUN3 NSUN4 NSUN5 NSUN6 NT5C NT5C2 NT5C3A NT5C3B NT5DC2 NT5DC3 NT5DC4 NT5M NTAN1 NTAQ1 NTF3 NTF4 NTHL1 NTMT1 NTN1 NTN3 NTNG2 NTPCR NTRK1
NTRK2 NTS NTSR1 NUB1 NUBP1 NUBPL NUCB1 NUCB1-AS1 NUCB2 NUCKS1 NUCLEOLIN NUDC NUDCD1 NUDCD2 NUDCD3 NUDT1 NUDT13 NUDT14 NUDT15 NUDT16 NUDT16-DT NUDT16L1 NUDT16L2P NUDT17 NUDT18
NUDT19 NUDT2 NUDT21 NUDT22 NUDT3 NUDT4 NUDT5 NUDT6 NUDT7 NUDT9 NUF2 NUFIP2 NUGGC NUMA1 NUMA1-AS1 NUMBL NUP107 NUP133 NUP153 NUP155 NUP160 NUP188 NUP205 NUP210 NUP214
NUP37 NUP42 NUP43 NUP50 NUP50-DT NUP54 NUP58 NUP62 NUP85 NUP88 NUP93 NUP93-DT NUP98 NUPR1 NUS1 NUSAP1 NUTF2 NUTM1 NUTM2A-AS1 NVL NXF1 NXNL1 NXPE1 NXPE2P1 NXPE3
NXPH3 NXT1 NXT2 NYAP1 OARD1 OAS1 OAS2 OASL OASL2P OAT OAZ1 OAZ2 OAZ3 OBI1-AS1 OBSCN OBSL1 OCEL1 OCIAD1 OCIAD2 OCLN OCM2 OCSTAMP ODAD1 ODAD3 ODAD4
ODAM ODC1 ODF2 ODF2L ODR4 OFD1 OGA OGDH OGDHL OGFOD1 OGFOD2 OGFOD3 OGFR-AS1 OGFRL1 OGG1 OGT OIP5 OIP5-AS1 OIT3 OLA1 OLFM2 OLFML2A OLFML2B OLFML3 OLIG1
OLMALINC OMA1 OMD ONECUT3 OOEP OOSP1P1 OOSP2 OPA1 OPA3 OPCML OPLAH OPN1LW OPN3 OPRM1 OPTN OR10A5 OR10AD1 OR10AK1P OR10G3 OR11H6 OR13A1 OR13D2P OR1F12P OR1J4 OR1X1P
OR2AQ1P OR2G2 OR2I1 OR2M4 OR2M5 OR2P1P OR2Q1P OR2T1 OR2V2 OR2W3 OR2W5P OR2W6P OR4A16 OR4A43P OR4A49P OR4C1P OR4D7P OR4F15 OR4W1P OR51A4 OR51E1 OR51I1 OR51P1P OR52B1P OR52B2
OR52B6 OR52E4 OR52K3P OR52V1P OR56A4 OR56A5 OR56B3P OR5A1 OR5A2 OR5AC1 OR5AM1P OR5AP1P OR5B12 OR5B17 OR5BB1P OR5H14 OR5M9 OR5T1 OR6A2 OR6C4 OR6J1 OR6K4P OR7C2 OR7E14P OR8B10P
OR8B6P OR8G7P OR8J3 OR8Q1P ORAI1 ORAI3 ORC2 ORC3 ORC4 ORC5 ORC6 ORMDL1 ORMDL2 ORMDL3 OS9 OSBP OSBP2 OSBPL11 OSBPL1A OSBPL3 OSBPL5 OSBPL7 OSBPL8 OSBPL9 OSCAR
OSCP1 OSER1 OSER1-DT OSGEP OSGEPL1 OSGEPL1-AS1 OSGIN1 OSGIN2 OSM OSMR OSR2 OST4 OSTCP3 OSTF1 OSTM1 OTOF OTOG OTOP2 OTOS OTUB1 OTUB2 OTUD1 OTUD3 OTUD4 OTUD5
